regulation of response to oxidative stress
Mus musculus, miEAA, miRPathDB GO Biological process mature

microRNAs (2):
mmu-miR-186-5p, mmu-miR-142a-5p
